Self-reported high cholesterol 20002 1473
Homo sapiens, Enrichr library UK Biobank GWAS v1

Set type: genes mapped to variants associated with a trait
Resource: https://www.ukbiobank.ac.uk/tag/gwas/

Genes (87):
- KY (kyphoscoliosis peptidase)
- LPL (lipoprotein lipase)
- TDRD15 (tudor domain containing 15)
- HMGCR (3-hydroxy-3-methylglutaryl-CoA reductase)
- FAM9C (family with sequence similarity 9 member C)
- ABCA6 (ATP binding cassette subfamily A member 6)
- HBS1L (HBS1 like translational GTPase)
- MAFB (MAF bZIP transcription factor B)
- S1PR5 (sphingosine-1-phosphate receptor 5)
- DOCK7 (dedicator of cytokinesis 7)
- FUT2 (fucosyltransferase 2 (H blood group))
- MSANTD1 (Myb/SANT DNA binding domain containing 1)
- SURF6 (surfeit 6)
- DNAH11 (dynein axonemal heavy chain 11)
- ABCG8 (ATP binding cassette subfamily G member 8)
- HNF1A (HNF1 homeobox A)
- RTL9 (retrotransposon Gag like 9)
- CELSR2 (cadherin EGF LAG seven-pass G-type receptor 2)
- PCSK9 (proprotein convertase subtilisin/kexin type 9)
- SYF2 (SYF2 pre-mRNA splicing factor)
- TRIB1 (tribbles pseudokinase 1)
- AIF1 (allograft inflammatory factor 1)
- CYP7A1 (cytochrome P450 family 7 subfamily A member 1)
- MYLIP (myosin regulatory light chain interacting protein)
- MLXIPL (MLX interacting protein like)
- UNC13D (unc-13 homolog D)
- CLIC4 (CLIC family member 4)
- ARID1A (AT-rich interaction domain 1A)
- DHODH (dihydroorotate dehydrogenase (quinone))
- NOS3 (nitric oxide synthase 3)
- BMPR2 (bone morphogenetic protein receptor type 2)
- PKD2L1 (polycystin 2 like 1, transient receptor potential cation channel)
- ABCA9 (ATP binding cassette subfamily A member 9)
- IRF2BP2 (interferon regulatory factor 2 binding protein 2)
- HPR (haptoglobin-related protein)
- CYP26A1 (cytochrome P450 family 26 subfamily A member 1)
- VEGFA (vascular endothelial growth factor A)
- IGF2R (insulin like growth factor 2 receptor)
- OBP2B (odorant binding protein 2B)
- IL20RB (interleukin 20 receptor subunit beta)
- FAM131C (family with sequence similarity 131 member C)
- DOK7 (docking protein 7)
- TMPRSS11E (transmembrane serine protease 11E)
- HLA-B (major histocompatibility complex, class I, B)
- BUD13 (BUD13 spliceosome associated protein)
- TSEN2 (tRNA splicing endonuclease subunit 2)
- PRRT1 (proline rich transmembrane protein 1)
- PPP2R3A (protein phosphatase 2 regulatory subunit B''alpha)
- LIPG (lipase G, endothelial type)
- AGPAT4 (1-acylglycerol-3-phosphate O-acyltransferase 4)
- GPATCH3 (G-patch domain containing 3)
- BACE1 (beta-secretase 1)
- DENND4C (DENN domain containing 4C)
- DLG4 (discs large MAGUK scaffold protein 4)
- BCL7C (BAF chromatin remodeling complex subunit BCL7C)
- BABAM2 (BRISC and BRCA1 A complex member 2)
- IRS1 (insulin receptor substrate 1)
- GCKR (glucokinase regulator)
- UGT2B15 (UDP glucuronosyltransferase family 2 member B15)
- ZNF285 (zinc finger protein 285)
- TCF7L2 (transcription factor 7 like 2)
- CHRDL1 (chordin like 1)
- TIMD4 (T cell immunoglobulin and mucin domain containing 4)
- NPEPPS (aminopeptidase puromycin sensitive)
- SNX5 (sorting nexin 5)
- TRIM5 (tripartite motif containing 5)
- APOB (apolipoprotein B)
- LPA (lipoprotein(a))
- ST3GAL4 (ST3 beta-galactoside alpha-2,3-sialyltransferase 4)
- MAMSTR (MEF2 activating motif and SAP domain containing transcriptional regulator)
- NAT2 (N-acetyltransferase 2)
- PPARG (peroxisome proliferator activated receptor gamma)
- PLCG1 (phospholipase C gamma 1)
- TOP1 (DNA topoisomerase I)
- LIPC (lipase C, hepatic type)
- NPC1L1 (NPC1 like intracellular cholesterol transporter 1)
- APOE (apolipoprotein E)
- SCARB1 (scavenger receptor class B member 1)
- ZBTB12 (zinc finger and BTB domain containing 12)
- HLA-DQA1 (major histocompatibility complex, class II, DQ alpha 1)
- PPARA (peroxisome proliferator activated receptor alpha)
- TM6SF2 (transmembrane 6 superfamily member 2)
- OPRL1 (opioid related nociceptin receptor 1)
- MSL2 (MSL complex subunit 2)
- ABCA1 (ATP binding cassette subfamily A member 1)
- HMGA2 (high mobility group AT-hook 2)
- LDLR (low density lipoprotein receptor)
